Set: PMC3470785-NIHMS377161-supplement-9.pdf-0-RUNX3 RUNX3
Species: Homo sapiens
Database: Enrichr library Rummagene transcription factors
Study: PMC3470785
Set type: gene sets mined from supplementary tables of open-access papers
Resource: https://rummagene.com/

Genes (29):
ARRB2 CCND1 CDK2 CHFR CNTN4 DHX34 DPH1 EGR1 EPB41 ESR1 LGI1 MAP1B MAP4K1 MAPK3 NFKBIA PHB2 PTEN PTPRO RASL11A RUNX3 SCRIB SEMA3B SMAD4 STAT5A TIMP3
TOPORS TP53BP1 WNT5A WRN
